# Transketolase deficiency

Organism: Homo sapiens
Source: Orphanet rare diseases and associated genes

A rare disorder of pentose phosphate metabolism characterized by developmental delay and intellectual disability, delayed or absent speech, short stature, and congenital heart defects (such as ventricular septal defect, atrial septal defect, and patent foramen ovale). Additional reported features include hypotonia, hyperactivity, stereotypic behavior, ophthalmologic abnormalities (bilateral cataract, uveitis, strabismus), hearing impairment, and variable facial dysmorphism, among others. Laboratory analysis shows elevated plasma and urinary polyols (erythritol, arabitol, and ribitol) and urinary sugar-phosphates (ribose-5-phosphate and xylulose/ribulose-5-phosphate).

Associated genes (1):
- TKT (transketolase): disease-causing germline mutation(s), PMID:27259054

Identifier: ORPHA:488618
Parent terms: is a Rare syndrome with cardiac malformations; is a Malformation syndrome with short stature; is a Multiple congenital anomalies/dysmorphic syndrome-intellectual disability; is a Disorder of pentose phosphate metabolism; is a Genetic multiple congenital anomalies/dysmorphic syndrome-intellectual disability; is a Genetic malformation syndrome with short stature
